Organism: Xenopus laevis
Source: Xenbase phenotype annotations

Genes whose perturbation gives this phenotype (1):
- otud3.L (OTU deubiquitinase 3 L homeolog): morpholino injection PMID:36503125

Phenotype: increased width of head
Increased width of head.
Identifier: XPO:0141829
Synonyms: wider head
